# ERBB3 (erb-b2 receptor tyrosine kinase 3)

Organism: Homo sapiens
Source: KEA3, mentha library
Content: binding partners from mentha

Interacting proteins (160):
ABL1, ABL2, ACTA1, ACTA2, ACTB, ACTBL2, ACTC1, ACTG1, ACTG2, AIFM1, AKT1, ANXA2, AP1M2, ATP5F1A, B2M, B3GLCT, BCAR3, C1QBP, CANX, CD82, CDC37, CDH1, CHN2, CRK, CRKL,
CSK, CSPG5, DAB1, DAPP1, DNAJA1, DNAJB11, DPPA4, EGF, EGFR, EGR1, EIF1AX, EPN1, ERBB2, ERBB3, ERBB4, FER, FGFR1, FLYWCH1, GFAP, GRB2, GRB7, HBA2, HBB, HBD, HBE1,
HBG1, HBG2, HCK, HDAC6, HLA-A, HLA-B, HLA-DPA1, HNRNPA2B1, HNRNPAB, HNRNPF, HNRNPH1, HNRNPH2, HNRNPH3, HSP90AA1, HSP90AB1, HSPA1A, HSPA5, HSPA8, IL6ST, ITK, JAK2, JAK3, L1CAM, LGALS3BP, LRIG1,
LRPPRC, MASP1, MDM2, MET, MRPS14, MRPS17, MRPS18B, MRPS22, MRPS23, MRPS25, MRPS26, MRPS27, MRPS28, MRPS34, MUC1, NANOG, NCK1, NCK2, NDRG1, NEDD4, NEDD4L, NRG1, NRG2, ODF2L, PA2G4,
PCGF1, PDF, PHLDA1, PIK3CA, PIK3CB, PIK3R1, PIK3R2, PIK3R3, PLCG1, PON2, POTEE, POTEF, POTEKP, POU5F1, PTCD3, PTK2B, PTK6, PTPN11, PTPRH, RAE1, RASA1, RASA4, RGS4, RIN1, RNF41,
ROR1, RPL23, RPN1, RPS27, RPS27A, RPS27L, S100A10, SH2B3, SH2D1A, SHC1, SHC3, SLC25A5, SLC25A6, SLC31A1, SRC, SRPK2, SSR1, SYK, TNS2, TNS3, TNS4, TUBA1B, TUBA4A, TUBB, TUBB8,
TUFM, TXK, UQCR10, UQCRH, VAV1, VAV2, VAV3, YBEY, ZAP70, ZNF207
